embryonic/larval PNS perineurial glial cell
Drosophila melanogaster, Alliance of Genome Resources curated wild-type expression

Glial cell of the embryonic/larval peripheral nervous system that ensheathes axons and dendrites. The perineurial layer of glial cell lie on top of the inner, subperineurial glial cells (Banerjee et al., 2006).

Identifier: FBbt:00100511
Parent terms: is a embryonic/larval lateral glial cell; is a embryonic/larval perineurial glial cell; is a PNS perineurial glial cell; is a larval PNS glial cell

Genes expressed here (4):
- Dg (Dystroglycan): (embryonic stage 16, immunohistochemistry) PMID:18820475; (embryonic stage 17, immunohistochemistry) PMID:18820475
- stai (stathmin): (third instar larval stage, immunohistochemistry) PMID:22016536
- tou (toutatis): (third instar larval stage, in situ reporter)
- trx (trithorax): (third instar larval stage, in situ reporter)
